18S rRNA cytidine N-acetyltransferase activity
Mus musculus, Gene Ontology annotations

Catalysis of the reaction: a cytidine in 18S rRNA + acetyl-CoA + ATP + H2O = an N(4)-acetylcytidine in 18S rRNA + ADP + phosphate + CoA + H+.

Identifier: GO:1990883
Parent terms: is a N-acetyltransferase activity; is a catalytic activity, acting on a rRNA
Aspect: molecular function
Evidence codes: IBA biological aspect of ancestor; IEA electronic annotation; ISO sequence orthology

Genes annotated directly (1):
- Nat10 (N-acetyltransferase 10): enables, IBA; IEA; ISO
